NAD+ binding
Gallus gallus, Gene Ontology annotations

Binding to the oxidized form, NAD, of nicotinamide adenine dinucleotide, a coenzyme involved in many redox and biosynthetic reactions.

Identifier: GO:0070403
Synonyms: NAD (oxidized) binding; oxidized NAD binding; oxidized nicotinamide adenine dinucleotide binding
Parent terms: is a anion binding; is a NAD binding
Aspect: molecular function
Evidence codes: IBA biological aspect of ancestor; IEA electronic annotation; ISS sequence or structural similarity

Genes annotated directly (2):
- SIRT5 (sirtuin 5): enables, IEA; ISS
- UXS1 (UDP-glucuronate decarboxylase 1): enables, IEA; IBA

Genes annotated directly: enables, IEA (12):
- HADHA (hydroxyacyl-CoA dehydrogenase/3-ketoacyl-CoA thiolase/enoyl-CoA hydratase (trifunctional protein), alpha subunit)
- PCYT2 (phosphate cytidylyltransferase 2, ethanolamine)
- SIRT3 (sirtuin 3)
- ALDH1A1 (aldehyde dehydrogenase 1 family member A1)
- SIRT2 (sirtuin 2)
- EHHADH (enoyl-CoA hydratase and 3-hydroxyacyl CoA dehydrogenase)
- SIRT4 (sirtuin 4)
- HADH (hydroxyacyl-CoA dehydrogenase)
- SIRT6 (sirtuin 6)
- SIRT1 (sirtuin 1)
- CRYL1 (crystallin lambda 1)
- ALDH1A3 (aldehyde dehydrogenase 1 family member A3)
